Organism: Homo sapiens
Source: CellMarker 2.0
Tissue: Undefined
Condition: normal

Marker genes (12):
- CD14 (CD14 molecule): review (PMID 33250080)
- CD163 (CD163 molecule): review (PMID 33250080)
- CD1C (CD1c molecule): review (PMID 33250080)
- CD226 (CD226 molecule): review (PMID 33250080)
- CLEC10A (C-type lectin domain containing 10A): review (PMID 33250080)
- FCER1A (Fc epsilon receptor Ia): review (PMID 33250080)
- FCGR2B (Fc gamma receptor IIb): review (PMID 33250080)
- S100A8 (S100 calcium binding protein A8): review (PMID 33250080)
- S100A9 (S100 calcium binding protein A9): review (PMID 33250080)
- Slsp1: review (PMID 33250080)
- STAB1 (stabilin 1): review (PMID 33250080)
- VCAN (versican): review (PMID 33250080)

Cell type: Monocyte-derived dendritic cell, Undefined
Cell Ontology: CL:0011031
Papers: Decoding the Heterogeneity of Human Dendritic Cell Subsets. Trends in immunology 2020 (PMID 33250080)
